Organism: Homo sapiens
Source: Harmonizome dataset HMDB Metabolites of Enzymes
Set type: metabolite
Association: protein-metabolite associations by manual literature curation
Measurement: association by literature curation

Genes (34):
- LIPE (lipase E, hormone sensitive type)
- CPT1A (carnitine palmitoyltransferase 1A)
- CPT1B (carnitine palmitoyltransferase 1B)
- APOE (apolipoprotein E)
- PNLIP (pancreatic lipase)
- LIPA (lipase A, lysosomal acid type)
- P4HB (prolyl 4-hydroxylase subunit beta)
- LIPF (lipase F, gastric type)
- LIPC (lipase C, hepatic type)
- PLB1 (phospholipase B1)
- LPL (lipoprotein lipase)
- CES1 (carboxylesterase 1)
- CETP (cholesteryl ester transfer protein)
- CPT2 (carnitine palmitoyltransferase 2)
- APOA4 (apolipoprotein A4)
- MOGAT1 (monoacylglycerol O-acyltransferase 1)
- APOC3 (apolipoprotein C3)
- MTTP (microsomal triglyceride transfer protein)
- PNPLA4 (patatin like domain 4, phospholipase and triacylglycerol lipase)
- MOGAT3 (monoacylglycerol O-acyltransferase 3)
- MGLL (monoglyceride lipase)
- APOA5 (apolipoprotein A5)
- DGAT1 (diacylglycerol O-acyltransferase 1)
- MOGAT2 (monoacylglycerol O-acyltransferase 2)
- LIPG (lipase G, endothelial type)
- SLC27A1 (solute carrier family 27 member 1)
- DGAT2 (diacylglycerol O-acyltransferase 2)
- PNPLA3 (patatin like domain 3, 1-acylglycerol-3-phosphate O-acyltransferase)
- PNLIPRP2 (pancreatic lipase related protein 2 (gene/pseudogene))
- PNLIPRP1 (pancreatic lipase related protein 1)
- APOB (apolipoprotein B)
- CEL (carboxyl ester lipase)
- CD36 (CD36 molecule (CD36 blood group))
- APOA1 (apolipoprotein A1)

Gene list: TG(20:3n6/15:0/20:3n6)
Link: http://www.hmdb.ca/metabolites/HMDB53665
